Organism: Rattus norvegicus
Source: miRDB v6.0
Method: targets predicted by MirTarget, scored from 50 to 100; a score above 80 is most likely real

Predicted targets, score 80 to 90 (99):
Nt5c3a, Runx2, Fam219a, C2cd2l, Enc1, Nucb1, Nfrkb, Mip, Dcaf7, Prkd3, Rnf166, Xpo7, Rnf38, Pkia, Ppp3r1, Cpsf6, Larp4b, Dmtn, Kifc3, Magebl1, Stxbp6, Dusp2, Pear1, Rnf152, Lmx1a,
Hs2st1, Ano4, Synj1, Trim36, Prkab2, Spx, Anapc4, Rnf215, Bicd2, Cav1, Acbd3, Acot4, Tnrc18, Map3k7, Traf3, Ganab, Nelfa, Camk1d, Elovl2, Elovl6, Gldn, Bpifc, Syk, Slc11a2, Aldh1l2,
Cdon, Srd5a1, Npat, Bcl6b, Arnt2, Sh2d4a, Stx1b, Cdc50a, Cacna1b, Cmpk2, Emc1, Zcchc12, P2ry10, Vat1, Mpped1, Stk3, Tmem250, Hoxb8, Tfpi2, Mier1, Ctcf, Eif4e, Plod2, Smad4, Tanc2,
Limk1, Hmox1, Strn4, Cldn2, Edem1, Bcl2l11, Camta1, Agl, Hemgn, Tmem243, Zfp580, Zfp346, Mmgt1, Prc1, Mgat1, Fxyd6, Taf3, Tfcp2, Tnrc6b, Nab1, Zcchc17, Pip4k2a, Prlr, Phc2

Predicted targets, score 90 to 100 (34):
- Elk4 (ETS transcription factor ELK4)
- Csrnp3 (cysteine and serine rich nuclear protein 3)
- Gria4 (glutamate ionotropic receptor AMPA type subunit 4)
- Mast3 (microtubule associated serine/threonine kinase 3)
- Ets1 (ETS proto-oncogene 1, transcription factor)
- Il1rn (interleukin 1 receptor antagonist)
- Npepps (aminopeptidase puromycin sensitive)
- Bmp5 (bone morphogenetic protein 5)
- Csrnp1 (cysteine and serine rich nuclear protein 1)
- B3galt5 (Beta-1,3-galactosyltransferase 5)
- Ube3a (ubiquitin protein ligase E3A)
- Pnpo (pyridoxamine 5'-phosphate oxidase)
- Aifm2 (AIF family member 2, ferroptosis suppressor)
- Acvr2a (activin A receptor type 2A)
- Crebl2 (cAMP responsive element binding protein-like 2)
- Zfp292 (zinc finger protein 292)
- Sbk2 (SH3 domain binding kinase family, member 2)
- Lrpprc (leucine-rich pentatricopeptide repeat containing)
- Mrfap1 (Morf4 family associated protein 1)
- Vps13d (vacuolar protein sorting 13 homolog D)
- Nus1 (NUS1 dehydrodolichyl diphosphate synthase subunit)
- Senp6 (SUMO specific peptidase 6)
- Zdhhc7 (zDHHC palmitoyltransferase 7)
- Dlg2 (discs large MAGUK scaffold protein 2)
- Hmg20a (high mobility group 20A)
- Mmaa (metabolism of cobalamin associated A)
- Tceal1 (transcription elongation factor A like 1)
- Unc5c (unc-5 netrin receptor C)
- Trip12 (thyroid hormone receptor interactor 12)
- Tmem178b (transmembrane protein 178B)
- Gusb (glucuronidase, beta)
- Tmem185b (transmembrane protein 185B)
- Grk6 (G protein-coupled receptor kinase 6)
- Col13a1 (collagen type XIII alpha 1 chain)

Transcript models since retired from RefSeq, score 80 or more (3):
NM_001106466, NM_001107939, NM_001108304

microRNA: rno-miR-672-3p
